gall bladder cell line
Homo sapiens, Harmonizome dataset TISSUES Text-mining Tissue Protein Expression Evidence Scores

Set type: tissue
Association: protein-tissue associations from automated text-mining of biomedical literature
Measurement: association by text-mining

Genes (74):
LAPTM4B, ABCB4, FCGBP, WDR1, PSME3, PCBP1, TIMP2, PLAGL2, GDI2, MMP2, GKN2, EPHA2, TRO, ZFX, CLIC1, ANXA3, VEGFD, RAB1A, GLUD1, ANXA5, ABCG2, PCNA, SST, TFPI2, PSCA,
MUC1, HNRNPK, PXN, MTDH, CUBN, ITGA3, VEGFC, RIPK1, IL32, MUC2, ARHGDIA, SSTR1, BAX, ATP2C1, SKP2, MMP9, CASP3, TPI1, DPYD, MUC6, PROM1, KAT5, SMARCA2, MUC4, MDK,
CCND1, BIRC5, CD44, CDH1, PLAU, CASP9, PGK1, NR1H4, BSG, LRP2, NFE2L2, BCL2L1, TYMP, FOXM1, ETS1, CD24, COL18A1, AIFM1, GLI1, MTOR, HBA1, HBA2, EZR, CDX2
